Gene set: TG(18:1(11Z)/18:2(9Z,12Z)/18:3(9Z,12Z,15Z))
Species: Homo sapiens
Database: Harmonizome dataset HMDB Metabolites of Enzymes
Link: http://www.hmdb.ca/metabolites/HMDB49401
Set type: metabolite
Association: protein-metabolite associations by manual literature curation
Measurement: association by literature curation

Genes (34):
APOA1, CPT1B, LIPF, APOA4, CPT1A, MOGAT1, PNPLA4, LIPC, APOB, LIPA, PNPLA3, APOC3, CEL, PNLIPRP2, LIPG, CETP, MOGAT2, PNLIP, APOE, DGAT2, PNLIPRP1, P4HB, MTTP, MOGAT3, MGLL,
PLB1, CD36, DGAT1, SLC27A1, LPL, APOA5, CPT2, LIPE, CES1
